Vibrio coralliilyticus ATCC BAA-450: curated Gene Ontology annotations
Source: UniProt-GOA
Evidence codes: ISS sequence or structural similarity

magnesium ion binding (molecular function, GO:0000287)
- VIC_002985 (D-galactonate dehydratase family member VIC002985): enables, ISS
